Organism: Homo sapiens
Source: Rat Genome Database disease ontology annotations
Evidence codes: EXP inferred from experiment; IAGP association of genotype and phenotype; IDA direct assay; IEA electronic annotation; IEP expression pattern; ISO sequence orthology; ISS sequence or structural similarity

Genes annotated directly (128):
- CHRNA7 (cholinergic receptor nicotinic alpha 7 subunit): IEP PMID:27051591
- BACH2 (BACH transcriptional regulator 2): EXP from CTD PMID:21102463
- FGF7 (fibroblast growth factor 7): IEP PMID:9358773
- MKI67 (marker of proliferation Ki-67): IDA PMID:21364546
- ABCB1 (ATP binding cassette subfamily B member 1): susceptibility, IAGP PMID:15505619
- MIR21 (microRNA 21): IEP PMID:25144570
- SI (sucrase-isomaltase): IAGP from ClinVar PMID:25741868
- PGF (placental growth factor): IEP PMID:17980128
- PTPN2 (protein tyrosine phosphatase non-receptor type 2): EXP from CTD PMID:17554261
- IL12B (interleukin 12B): EXP from CTD PMID:18438406
- ATG16L1 (autophagy related 16 like 1): EXP from CTD PMID:17435756
- VIPR1 (vasoactive intestinal peptide receptor 1): IEP PMID:17611633
- TLR4 (toll like receptor 4): EXP from CTD PMID:17914947
- NKX2-3 (NK2 homeobox 3): EXP from CTD PMID:17554261
- IL21R (interleukin 21 receptor): IAGP PMID:22021194
- DOK2 (docking protein 2): EXP from CTD PMID:36038634
- PON3 (paraoxonase 3): IEP PMID:17664137
- SCN5A (sodium voltage-gated channel alpha subunit 5): IAGP from ClinVar PMID:17905336
- IL10 (interleukin 10): EXP from CTD PMID:21102463; ISO PMID:29899181 | treatment, IDA PMID:11113068
- COL6A3 (collagen type VI alpha 3 chain): IEP PMID:32245981
- FN1 (fibronectin 1): EXP from CTD PMID:19751734
- ADIPOQ (adiponectin, C1Q and collagen domain containing): EXP from CTD PMID:21829567; IEP PMID:16432373
- FPR2 (formyl peptide receptor 2): EXP from CTD PMID:21659618
- NLRP3 (NLR family pyrin domain containing 3): EXP from CTD PMID:19098911
- PPARG (peroxisome proliferator activated receptor gamma): EXP from CTD PMID:21829567
- GPX1 (glutathione peroxidase 1): IEP PMID:20186929
- CRP (C-reactive protein): EXP from CTD PMID:11339241 | severity, IEP PMID:22421709
- STAT3 (signal transducer and activator of transcription 3): IAGP PMID:20109474; IAGP PMID:22269120
- IGF1 (insulin like growth factor 1): EXP from CTD PMID:19751734
- APOA4 (apolipoprotein A4): severity, IEP PMID:17206692
- THBD (thrombomodulin): IEP PMID:17557119
- NR1H4 (nuclear receptor subfamily 1 group H member 4): EXP from CTD PMID:21829567
- PDLIM5 (PDZ and LIM domain 5): EXP from CTD PMID:36038634
- PRF1 (perforin 1): IDA PMID:22021194
- TNFRSF1A (TNF receptor superfamily member 1A): ISO PMID:21359923 | treatment, ISO PMID:22531889
- TNFRSF1B (TNF receptor superfamily member 1B): ISO PMID:21359923
- VEGFA (vascular endothelial growth factor A): IEP PMID:19013462
- LEP (leptin): EXP from CTD PMID:21829567
- ERAP2 (endoplasmic reticulum aminopeptidase 2): EXP from CTD PMID:21102463
- FUT2 (fucosyltransferase 2 (H blood group)): EXP from CTD PMID:21102463; IAGP PMID:28167958
- LRRK2 (leucine rich repeat kinase 2): IAGP PMID:21983832
- FCGR2A (Fc gamma receptor IIa): susceptibility, IAGP PMID:20848524
- FCGR3A (Fc gamma receptor IIIa): treatment, IAGP PMID:14987319
- UGT1A1 (UDP glucuronosyltransferase family 1 member A1): IAGP PMID:22398043
- AQP7 (aquaporin 7): severity, IEP PMID:15338270
- IFNG (interferon gamma): EXP from CTD PMID:21829567; IEP PMID:28070144
- IRGM (immunity related GTPase M): EXP from CTD PMID:17554261
- RELA (RELA proto-oncogene, NF-kB subunit): EXP from CTD PMID:36038634
- CLDN1 (claudin 1): IDA PMID:21748286
- DOCK8 (dedicator of cytokinesis 8): IAGP from ClinVar PMID:25167861
- BGLAP (bone gamma-carboxyglutamate protein): IEP PMID:21482072; IEP PMID:22535626
- HLA-DRB1 (major histocompatibility complex, class II, DR beta 1): EXP from CTD PMID:25559196
- EFS (embryonal Fyn-associated substrate): ISS from MouseDO
- IL23R (interleukin 23 receptor): EXP from CTD PMID:17068223 | susceptibility, IAGP PMID:17068223
- ICAM1 (intercellular adhesion molecule 1): IAGP PMID:15638228
- PIKFYVE (phosphoinositide kinase, FYVE-type zinc finger containing): ISS from MouseDO
- MADCAM1 (mucosal vascular addressin cell adhesion molecule 1): ISO PMID:11703369
- ESR2 (estrogen receptor 2): disease progression, IEP PMID:21252046
- MIR155 (microRNA 155): IEP PMID:29325325; IEP PMID:29668922; IEP PMID:30927737
- DUOX2 (dual oxidase 2): IEP PMID:19759286
- PON1 (paraoxonase 1): IEP PMID:17664137
- BPI (bactericidal permeability increasing protein): IAGP PMID:15758620
- PHOX2B (paired like homeobox 2B): EXP from CTD PMID:17435756
- PLAUR (plasminogen activator, urokinase receptor): IEP PMID:21114432
- HPS4 (HPS4 biogenesis of lysosomal organelles complex 3 subunit 2): IAGP from ClinVar PMID:15108212
- HFE (homeostatic iron regulator): treatment, IAGP PMID:27115882
- GPBAR1 (G protein-coupled bile acid receptor 1): EXP from CTD PMID:23566200
- TNFSF15 (TNF superfamily member 15): EXP from CTD PMID:37156999
- CD40 (CD40 molecule): IEP PMID:20133813 | susceptibility, IAGP PMID:20634952
- FMNL2 (formin like 2): IAGP from ClinVar
- FGA (fibrinogen alpha chain): IEP PMID:19683480
- JAK2 (Janus kinase 2): IAGP PMID:22269120
- APLN (apelin): IEP PMID:17391779
- MBL2 (mannose binding lectin 2): susceptibility, IAGP PMID:21702710
- PTGS2 (prostaglandin-endoperoxide synthase 2): ISO PMID:21763290
- ALOX12 (arachidonate 12-lipoxygenase, 12S type): IEP PMID:7679252
- SDF2L1 (stromal cell derived factor 2 like 1): EXP from CTD PMID:36038634
- MTHFR (methylenetetrahydrofolate reductase): EXP from CTD PMID:28002332
- IL2RA (interleukin 2 receptor subunit alpha): EXP from CTD PMID:21102463
- OCLN (occludin): IDA PMID:21748286
- VDR (vitamin D receptor): IEA from GAD PMID:15118671
- PBRM1 (polybromo 1): IEP PMID:28940253
- TYK2 (tyrosine kinase 2): EXP from CTD PMID:21102463
- ACTB (actin beta): IAGP from ClinVar PMID:12325076
- DNMT3A (DNA methyltransferase 3 alpha): EXP from CTD PMID:21102463
- GSTT1 (glutathione S-transferase theta 1): susceptibility, IAGP PMID:17565649
- ALPI (alkaline phosphatase, intestinal): IEP PMID:22783049
- ERCC2 (ERCC excision repair 2, TFIIH core complex helicase subunit): IAGP from ClinVar PMID:18510924
- IL6 (interleukin 6): EXP from CTD PMID:10700533; IAGP from OMIM
- GC (GC vitamin D binding protein): susceptibility, IAGP PMID:21832969
- NOD2 (nucleotide binding oligomerization domain containing 2): EXP from CTD PMID:11385576; IAGP from ClinVar; IAGP from OMIM; 12 more | susceptibility, IAGP PMID:11385576
- IL10RA (interleukin 10 receptor subunit alpha): EXP from CTD PMID:36038634
- ATG4C (autophagy related 4C cysteine peptidase): EXP from CTD PMID:36038634
- KDR (kinase insert domain receptor): IEP PMID:19013462
- SLC22A5 (solute carrier family 22 member 5): susceptibility, IAGP PMID:15107849
- VTN (vitronectin): EXP from CTD PMID:19751734
- TAGAP (T cell activation RhoGTPase activating protein): EXP from CTD PMID:21102463
- PPARA (peroxisome proliferator activated receptor alpha): EXP from CTD PMID:21829567
- MLH1 (mutL homolog 1): IAGP from ClinVar PMID:14871975
- GSTM1 (glutathione S-transferase mu 1): IAGP PMID:26604430
- F13A1 (coagulation factor XIII A chain): IEP PMID:7611208
- PRKCQ (protein kinase C theta): IAGP from ClinVar PMID:25741868
- SLC11A1 (solute carrier family 11 member 1): EXP from CTD PMID:16059695; IAGP PMID:11929588; IAGP PMID:16059695; 3 more
- COG6 (component of oligomeric golgi complex 6): IAGP from ClinVar PMID:25741868
- SELL (selectin L): IAGP PMID:19212205
- CIBAR2 (CBY1 interacting BAR domain containing 2): EXP from CTD PMID:17435756
- POLE (DNA polymerase epsilon, catalytic subunit): IAGP from ClinVar PMID:25741868
- BIRC3 (baculoviral IAP repeat containing 3): IAGP from ClinVar PMID:25741868
- PTPN22 (protein tyrosine phosphatase non-receptor type 22): IAGP PMID:18587394
- NCF4 (neutrophil cytosolic factor 4): EXP from CTD PMID:17435756
- SMAD3 (SMAD family member 3): EXP from CTD PMID:21102463
- CCL2 (C-C motif chemokine ligand 2): EXP from CTD PMID:21829567
- DENND1B (DENN domain containing 1B): EXP from CTD PMID:21102463
- PSMD6 (proteasome 26S subunit, non-ATPase 6): IAGP from ClinVar PMID:25741868
- TNF (tumor necrosis factor): EXP from CTD PMID:10700533; ISO PMID:21359923 | treatment, ISO PMID:22531889
- HGFAC (HGF activator): EXP from CTD PMID:36038634
- F2 (coagulation factor II, thrombin): IEP PMID:21593018
- PTAFR (platelet activating factor receptor): EXP from CTD PMID:36038634
- HLA-DPA1 (major histocompatibility complex, class II, DP alpha 1): IAGP PMID:12073072
- CCR7 (C-C motif chemokine receptor 7): EXP from CTD PMID:36038634
- SCNN1B (sodium channel epithelial 1 subunit beta): ISO PMID:18355814
- CCNY (cyclin Y): EXP from CTD PMID:18438405
- HLA-DQB1 (major histocompatibility complex, class II, DQ beta 1): IAGP PMID:29358886
- HSPA1L (heat shock protein family A (Hsp70) member 1 like): IAGP from ClinVar PMID:28126021
- TLR9 (toll like receptor 9): EXP from CTD PMID:15236225
- TCF7 (transcription factor 7): EXP from CTD PMID:24994854
- SCNN1A (sodium channel epithelial 1 subunit alpha): ISO PMID:18355814
- MST1 (macrophage stimulating 1): EXP from CTD PMID:18438406

Shown not to apply (2):
- SLC11A1 : no association, IAGP PMID:15757519; IAGP PMID:17385031
- NOD2 : no association, IAGP PMID:21155887

Further genes annotated to more specific terms (9):
- CCR2 (C-C motif chemokine receptor 2)
- CCR3 (C-C motif chemokine receptor 3)
- CD80 (CD80 molecule)
- CYP3A5 (cytochrome P450 family 3 subfamily A member 5)
- IL17A (interleukin 17A)
- ITGAM (integrin subunit alpha M)
- P2RX7 (purinergic receptor P2X 7)
- SERPINA1 (serpin family A member 1)
- TLR2 (toll like receptor 2)

Disease: Crohn's disease
An intestinal disease that involves inflammation located in intestine.
Identifier: DOID:8778
Synonyms: Crohn's disease of colon; Crohn's disease of large bowel; Crohn's enteritis; Crohn disease; Crohns disease; granulomatous colitis
Parent terms: is a inflammatory bowel disease
Child terms with annotated genes: ileitis (10); Pediatric Crohn's Disease (4)
